486 min post first-cleavage Ce
Caenorhabditis elegans, WormBase development annotations

The time period encompassing the 486th minute post first cleavage at 20 Centigrade with respect to Sulston's lineage tree.

Identifier: WBls:0000597
Parent terms: is a occurrent; is a C. elegans life stage occurring during 2-fold embryo; part of 2-fold embryo Ce

Genes expressed at this stage: WBPaper00040986 (56):
alr-1, ama-1, attf-4, C25D7.10, C50F7.5, cdc-5L, ceh-16, ceh-21, ceh-41, ceh-43, ceh-6, cep-1, cnd-1, dhhc-10, die-1, dsl-1, egl-27, egl-5, elt-1, elt-6, eor-1, F21D5.9, fkh-4, gadr-1, ges-1,
glp-1, lin-26, lin-39, lsy-27, mab-5, madf-10, mnm-2, moe-3, myrf-2, nfyb-1, nhr-171, nhr-23, nhr-25, nhr-49, nhr-68, nhr-69, pal-1, pgp-3, pha-4, R144.3, rad-54.L2, rbm-26, saeg-2, sdz-28, sup-37,
swsn-7, tbx-8, tps-2, ttx-3, unc-130, zip-8
